Set: protein complex subunit organization (GO:0071822)
Species: Saccharomyces cerevisiae
Database: YeastEnrichr library GO Biological Process 2018
Set type: genes annotated to a Gene Ontology biological process

Genes (18):
- AFG3 (AAA family ATPase AFG3)
- ASM4 (FG-nucleoporin ASM4)
- NDC1 (Ndc1p)
- NIC96 (linker nucleoporin NIC96)
- NUF2 (kinetochore-associated Ndc80 complex subunit NUF2)
- NUP116 (FG-nucleoporin NUP116)
- NUP188 (Nup188p)
- NUP192 (Nup192p)
- NUP49 (FG-nucleoporin NUP49)
- NUP53 (FG-nucleoporin NUP53)
- NUP57 (FG-nucleoporin NUP57)
- POM152 (Pom152p)
- POM33 (nucleoporin POM33)
- POM34 (Pom34p)
- SEH1 (Seh1p)
- SGO1 (Sgo1p)
- SNL1 (Snl1p)
- YTA12 (m-AAA protease subunit YTA12)
